Transcription factor: ZNF43 (zinc finger protein 43)
Species: Homo sapiens
Database: ChEA3 tissue library, innate immunity
Content: genes co-expressed with the factor in samples of this tissue

Co-expressed genes (300):
ZNF708, RP11-1021N1.1, TSLIG2, MOK, COMMD2, TMA16, ZNF713, CWC15, C2orf69, CTDSPL2, NTNG1, UBA3, SHLD3, ERG28, MED31, BOLA2B, XXBAC-BPG181M17.5, THAP7, AC104532.2, ZBTB49, TMED4, LRRC47, C11orf58, NPAT, SMIM7,
ANKRD39, RAB11A, HMGN2P4, PDCD2L, ING2, PPP2R1B, ZHX1-C8orf76, C9orf85, SDR39U1, SUGT1P3, HCG4P5, RNF121, CLYBL, ERCC3, SMUG1, FKBP7, NCBP2AS2, EPM2A, CSTF1, ZDHHC21, PNPLA3, ZNF737, IDNK, RNASEL, SIGLEC17P,
PCBD1, HIBCH, UQCR10, MED29, UBXN8, AC018755.18, GTF2H1, MESD, AC000367.1, SNAPC5, IVNS1ABP, SIGLEC11, NUDT8, ATG4C, BSG, RCE1, LRRC37A5P, EMC7, ALG1, DZANK1, GOPC, PCYOX1, RPP14, ALDH4A1, UBE2L5,
RAB8A, INHCAP, CEP43, MTCO1P15, TATDN1, SLC39A9, LIN54, CRLF3, WDFY1, VAMP3, HSPA14, RRAS, TNNI2, RP11-613M10.9, TMSB4XP4, STX16, VPS33B, HEATR3, FAM174C, ISCU, AC027612.6, ALDH1B1, MCAM, STRA13, ARV1,
MAP10, PIK3R1, MMGT1, SCAMP3, SNHG33, SRD5A3, NAXE, TOR1A, TMEM14B, DPCD, PMS2P4, PMS1, CNNM3, PSMG2, DEPDC7, TSPAN12, ZNF420, PLEKHA3, SLC35E4, SUMF2, CDK2AP2, IMP3, CRIPT, EMC1, ABHD14A-ACY1,
C15orf61, ATG12, CDIP1, SPATA20, SETD9, ADK, DUSP28, MED8, SPIN2B, GINM1, TIMM10B, TXNDC9, RP11-43F13.1, PDHB, GGH, CTD-3092A11.1, CCDC25, DEMA1, CCDC34, SLC35B1, LSM2, FDX1, STBD1, DRG2, ZNF821,
TMEM35B, LRPAP1, FKBP1C, GAPDHP61, PIP4P2, HNRNPDLP3, AC004022.7, RPL7AP13, AC087651.1, RP11-97I14.1, RP11-66B24.3, IGHVIII-67-2, AC009161.1, RP4-710L4.2, RP5-1014O16.9, GOT2, RP11-472F19.1, RP11-265D19.8, RP11-25D10.1, RP11-368M16.8, RP11-432M8.10, RP11-598F17.2, RP13-213K19.1, LCE4A, RP11-183E24.1,
AC063956.1, AC063956.2, RP11-568A7.1, RP11-744J10.2, RP11-726G23.11, RP11-373F14.2, TRIM60P9Y, RP11-359P18.8, CT47A10, CT47A2, CT47A3, CT47A4, CT47A5, CT47A8, CT47A9, DEFB112, RP11-359P18.2, RP5-1021I20.7, RP11-413N13.1, CTD-2526A2.5, YME1L1P1, CLUHP2, TP53TG3HP, MTND4LP19, RBBP4P6,
RP11-163I18.2, RP11-790I12.4, CTD-2151A2.3, RP11-363G10.3, CYP3A54P, RP1-140K8.3, CDY14P, CDY23P, NCSTNP1, RP11-21I4.4, SPRR2C, USP9YP17, TOMM22P6, PRAMEF11, COX6CP5, DEFB106A, AC137527.2, IGHD2OR15-2A, IGHD2OR15-2B, KRTAP19-9P, ELOCP5, AC009969.1, IGLL4P, MTCO1P52, RP11-292K15.1,
RP13-60P5.2, OR2AS2P, RP1-197O17.3, RP11-944L7.6, RP13-177J6.4, RP11-42I10.3, RP13-34L8.7, RP11-42L13.2, RP11-467L19.6, AC009491.1, AL133475.1, CYP2C60P, IGLV3-26, RP11-369J21.11, RP11-716D19.1, SNX3P1Y, LL22NC03-23C6.15, MTND4LP16, RP11-666A1.7, RP11-993B23.1, AL137164.1, CTC-457E21.7, RP11-192I24.1, RP11-443C10.3, RP11-90P16.2,
RP4-730D4.1, RP6-29D12.2, ZYXP1, AC005042.3, GS1-466O4.2, RP11-31H15.2, RP11-434J24.3, RP11-510N19.3, KRTAP19-6, RP11-82O2.2, RP11-359P18.5, CTD-2151A2.2, RP11-432M8.21, RP11-736N17.9, IGKV1-22, RP11-490D19.11, TRAPPC2P7, RP11-289E15.1, RP11-313I2.13, RPL12P3, AC063976.2, ABC12-47043100G14.2, AC005042.1, AC005176.1, AC006499.9,
AC007322.5, AC008622.1, AC008641.1, AC009121.1, AC009947.5, AC010086.5, AC010141.8, AC010518.2, AC011380.1, AC012363.1, AC015818.6, AC016734.1, AC017019.1, AC018902.1, AC022210.1, AC026449.1, AC055866.1, AC069499.1, AC073130.2, AC087499.8, AC091304.1, AC098784.1, AC104581.1, AC105009.1, AC126407.1
